Organism: Mus musculus
Source: CellMarker 2.0
Tissue: Brain
Condition: normal

Marker genes (1):
- Elavl2 (ELAV like RNA binding protein 2): experiment (PMID 32758425)

Cell type: Pan neuron, Brain
Papers: A Widespread Neurogenic Potential of Neocortical Astrocytes Is Induced by Injury. Cell stem cell 2020 (PMID 32758425)
